negative regulation of MyD88-dependent toll-like receptor signaling pathway (GO:0034125)
Homo sapiens, miEAA, GO Annotations indirect mature

microRNAs (2):
- hsa-miR-128-3p
- hsa-miR-148b-3p
